# NCBP3

Organism: Homo sapiens
Source: miEAA, miRTarBase mature

microRNAs (87):
hsa-miR-6895-3p, hsa-miR-7847-3p, hsa-miR-10a-5p, hsa-miR-5192, hsa-miR-6758-5p, hsa-miR-4662a-5p, hsa-miR-3612, hsa-miR-6739-5p, hsa-miR-6086, hsa-miR-6882-3p, hsa-miR-766-3p, hsa-miR-377-5p, hsa-miR-4719, hsa-miR-6514-3p, hsa-miR-6811-3p, hsa-miR-103b, hsa-miR-3150b-3p, hsa-miR-455-3p, hsa-miR-6818-3p, hsa-miR-7977, hsa-miR-3652, hsa-miR-6733-5p, hsa-miR-6516-5p, hsa-miR-6134, hsa-miR-4745-5p,
hsa-miR-6499-3p, hsa-miR-548c-3p, hsa-miR-575, hsa-miR-93-3p, hsa-miR-6854-5p, hsa-miR-6165, hsa-miR-665, hsa-miR-4786-3p, hsa-miR-5698, hsa-miR-4293, hsa-miR-3121-3p, hsa-miR-3692-5p, hsa-miR-520a-5p, hsa-miR-4261, hsa-miR-339-5p, hsa-miR-10b-5p, hsa-miR-7705, hsa-miR-143-5p, hsa-miR-4676-5p, hsa-miR-194-3p, hsa-miR-3613-3p, hsa-miR-6880-5p, hsa-miR-516b-5p, hsa-miR-6877-5p, hsa-miR-4693-3p,
hsa-miR-5589-3p, hsa-miR-122-5p, hsa-miR-4704-3p, hsa-miR-4443, hsa-miR-3135b, hsa-miR-6732-3p, hsa-miR-5699-3p, hsa-miR-525-5p, hsa-miR-4789-3p, hsa-miR-3153, hsa-miR-6858-3p, hsa-miR-593-3p, hsa-miR-6781-5p, hsa-miR-4430, hsa-miR-650, hsa-miR-5690, hsa-miR-642a-3p, hsa-miR-4722-5p, hsa-miR-514a-5p, hsa-miR-518c-5p, hsa-miR-4684-5p, hsa-miR-6851-5p, hsa-miR-6856-5p, hsa-miR-3664-5p, hsa-miR-6849-3p,
hsa-miR-214-5p, hsa-miR-4481, hsa-miR-504-3p, hsa-miR-642b-3p, hsa-miR-4784, hsa-miR-4714-5p, hsa-miR-4668-5p, hsa-miR-6071, hsa-miR-3689d, hsa-miR-5693, hsa-miR-3925-3p, hsa-miR-4421
